p38mapk
Homo sapiens, Harmonizome dataset GeneRIF Biological Term Annotations

Set type: biological term
Association: gene-biological term associations from literature-supported statements describing functions of genes
Measurement: association by literature curation

Genes (119):
ABCA1, ABCB11, ABL1, ACAT1, ADIPOQ, AKT1, APP, APPL1, ATF6, BAX, BMPR2, BRCA1, C5AR1, CASP3, CASP8, CASP9, CCL2, CCR2, CDC25A, CDH13, CDKN1A, CHEK1, CHEK2, CRH, CXCL1,
DEFB4A, DSG3, EDNRB, EFEMP1, EGFR, EGR1, ELAVL1, ERBB2, FCAMR, FLT3, FSHR, GINS2, GRK2, GRN, GZMB, HIF1A, HMGB1, HMOX1, HSPA5, ICAM1, IL1B, IL32, IL6, ILRUN, ING1,
INHBA, IRF1, ITGAL, ITGB3, KAT5, LEP, MAOA, MAP2K1, MAP2K2, MAP2K3, MAPK1, MAPK11, MAPK12, MAPK13, MAPK14, MAPK3, MAPK8, MAX, MCL1, MDM2, MET, MIR155, MMP9, MTOR, NFE2L2,
NFKB1, NGFR, NOS2, NOS3, NOX3, NTRK1, OCLN, PIK3CA, PLA2G7, PLAU, PMAIP1, PRKCD, PRKG2, PTEN, PTGS2, PTPRC, RAC1, RAC2, RELA, RETN, RPS19, SERPINB5, SERPINE1, SIRT1, SMPD2,
SP1, SP3, STAT1, SUPT20H, TEK, TGFB1, TGFB2, THBS2, TJP1, TLR2, TLR4, TLR6, TNFRSF1A, TNN, TP53, VAV1, VCAM1, VEGFA, WASF1
